positive regulation of double-strand break repair via homologous recombination
Macaca mulatta, Gene Ontology annotations

Any process that activates or increases the frequency, rate or extent of double-strand break repair via homologous recombination.

Identifier: GO:1905168
Synonyms: positive regulation of HDR; positive regulation of homologous recombinational repair; positive regulation of homology-directed repair; positive regulation of HRR; positive regulation of Rad51-dependent recombinational repair; positive regulation of Rhp51-dependent recombinational repair
Parent terms: is a regulation of double-strand break repair via homologous recombination; is a positive regulation of DNA recombination; is a positive regulation of double-strand break repair
Regulates: positively regulates double-strand break repair via homologous recombination
Aspect: biological process
Evidence codes: IBA biological aspect of ancestor; IEA electronic annotation

Genes annotated directly (2):
- FANCB (FA complementation group B): involved in, IBA
- SKP2 (S-phase kinase associated protein 2): involved in, IEA; IBA

Genes annotated directly: involved in, IEA (39):
ACTB, ACTL6A, ACTR2, ARID2, ATM, BRD8, CREBBP, DMAP1, EP400, EPC1, EPC2, ERCC6, HDGFL2, HELQ, ING3, KAT5, KHDC3L, MBTD1, MEAF6, MORF4L1, MORF4L2, MRGBP, MRNIP, PARP1, PELI1,
PIAS4, PRMT1, RAD51AP1, RNF126, RUVBL1, RUVBL2, TIMELESS, TRIM72, UCHL3, VPS72, WAS, WDR48, WRAP53, YEATS4
